# Catel-Manzke syndrome

Organism: Homo sapiens
Source: GenCC gene-disease validity submissions

Genes (1):
- TGDS (TDP-glucose 4,6-dehydratase): definitive (autosomal recessive, ClinGen) PMID:25480037 PMID:26366375; strong (autosomal recessive, Labcorp Genetics (formerly Invitae)) PMID:25480037 PMID:26366375; supportive (autosomal recessive, Orphanet) PMID:25480037; strong (autosomal recessive, PanelApp Australia) PMID:25480037; 1 more

Identifier: MONDO:0014507
